Organism: Mus musculus
Source: Alliance of Genome Resources curated wild-type expression
Aspect: anatomical structure

Genes expressed here (1):
- Cdh2 (cadherin 2): (TS23, RNA in situ) PMID:21267068

Structure: T13 nucleus pulposus
Identifier: EMAPA:19527
Parent terms: is a nucleus pulposus; part of T13 intervertebral disc
